microRNA set: CXCR chemokine receptor binding
Species: Homo sapiens
Database: miEAA, miRPathDB GO Molecular function mature

microRNAs (2):
hsa-miR-7152-3p, hsa-miR-146a-5p
